Disease: anthrax disease
Species: Mus musculus
Database: Rat Genome Database disease ontology annotations
Description: A primary bacterial infectious disease that results in infection located in skin, located in lung lymph nodes or located in gastrointestinal tract, has material basis in Bacillus anthracis, transmitted by contact with infected animals or animal products, transmitted by airborne spores or transmitted by ingestion of undercooked meat from infected animals and has symptom skin ulcer, has symptom nausea, has symptom poor appetite, has symptom bloody diarrhea, has symptom fever or has symptom shortness of breath.
Identifier: DOID:7427
Synonyms: anthrax
Parent terms: is a primary bacterial infectious disease; is a Bacillaceae Infections
Child terms with annotated genes: inhalation anthrax (3)
Evidence codes: IEP expression pattern; IMP mutant phenotype; ISO sequence orthology

Genes annotated directly (5):
- Elane (elastase, neutrophil expressed): IEP PMID:19049643
- Antxr2 (anthrax toxin receptor 2): ISO PMID:17054395
- Tnf (tumor necrosis factor): disease progression, IEP PMID:19075243
- Rnasel (ribonuclease L (2', 5'-oligoisoadenylate synthetase-dependent)): severity, IMP PMID:19075243
- Il1b (interleukin 1 beta): disease progression, IEP PMID:19075243

Further genes annotated to more specific terms (3):
Cxcl9, Cxcl11, Cxcl10
